Disease: dermatitis
Species: Saccharomyces cerevisiae S288C
Database: Alliance of Genome Resources disease annotations
Description: A skin disease characterized by itchy, erythematous, vesicular, weeping and crusting patches of skin.
Identifier: DOID:2723
Synonyms: dermatitides; inflammatory skin disease; skin inflammation
Parent terms: is a skin disease; is a Inflammation
Child terms with annotated genes: contact dermatitis (3); photosensitivity disease (13); pyoderma (1); bullous skin disease (5); seborrheic dermatitis (2)
Evidence codes: IEA electronic annotation

Associated genes (1):
- YVC1 (Yvc1p): implicated via orthology, IEA based on Trpv3 (Rno)

Further genes annotated to more specific terms (21):
- RAD3 (TFIIH/NER complex ATP-dependent 5'-3' DNA helicase subunit RAD3)
- RGD2 (GTPase-activating protein RGD2)
- GTT2 (glutathione transferase GTT2)
- BDF2 (Bdf2p)
- RAD2 (ssDNA endodeoxyribonuclease RAD2)
- RAD10 (DNA repair protein RAD10)
- BDF1 (chromatin-binding protein BDF1)
- SSL2 (TFIIH/NER complex ATPase/helicase subunit SSL2)
- PEP4 (proteinase A)
- PMR1 (Ca(2+)/Mn(2+)-transporting P-type ATPase PMR1)
- RAD4 (Rad4p)
- RAD28 (Rad28p)
- RAD1 (ssDNA endodeoxyribonuclease RAD1)
- RAD30 (DNA-directed DNA polymerase eta)
- SPE1 (ornithine decarboxylase SPE1)
- CTT1 (catalase T)
- CTA1 (catalase A)
- PMC1 (calcium-transporting ATPase PMC1)
- RAD14 (DNA repair protein RAD14)
- TFB5 (TFIIH complex subunit TFB5)
- RAD26 (DNA-dependent ATPase RAD26)
